ABCA12
Homo sapiens, Harmonizome dataset Pathway Commons Protein-Protein Interactions

ATP-binding cassette, sub-family A (ABC1), member 12. The membrane-associated protein encoded by this gene is a member of the superfamily of ATP-binding cassette (ABC) transporters. ABC proteins transport various molecules across extra- and intracellular membranes. ABC genes are divided into seven distinct subfamilies (ABC1, MDR/TAP, MRP, ALD, OABP, GCN20, and White). This encoded protein is a member of the ABC1 subfamily, which is the only major ABC subfamily found exclusively in multicellular eukaryotes. Alternative splicing of this gene results in multiple transcript variants. [provided by RefSeq, Jul 2008] (NCBI Entrez Gene Database, 26154)

Link: http://www.ncbi.nlm.nih.gov/gene/26154
Set type: interacting protein
Association: protein-protein associations from low-throughput or high-throughput protein-protein interaction data
Measurement: association by data aggregation

Genes (3):
ABCA1 NR1H2 UBC
